# Non-St Elevation (Nstemi) Myocardial Infarction

Organism: Homo sapiens
Source: Harmonizome dataset DisGeNET Gene-Disease Associations
Set type: disease
Association: gene-disease associations curated from genetic association studies
Measurement: genetic association by data aggregation from genome-wide association and other genetic association studies

Genes (17):
ACCS, ACSS2, AVP, BTNL2, CAD, CRP, CTSD, ENHO, IL6, ITGA2B, LCN2, P2RY12, PCSK9, PLA2G15, SULT1E1, TBX1, TNNI3

Link: https://www.disgenet.org/browser/0/1/0/C1561921
